ENPEP (Homo sapiens): relations recorded in curated interaction databases

ENPEP interacts with AGT (HPRD) [PMID 1756856]; BNIP3 (IntAct/BioGRID) [PMID 28514442, 33961781]; CCK (HPRD) [PMID 8804068]; FRMD5 (IntAct/BioGRID) [PMID 28514442, 33961781]; HNF1A (BIND) [PMID 14988562]; MARCHF6 (BioGRID) [PMID 33961781]; RNF43 (BioGRID) [PMID 33961781]; ZCCHC14 (BioGRID) [PMID 33961781].